microRNA set: DNA catabolic process (GO:0006308)
Species: Mus musculus
Database: miEAA, GO Annotations indirect mature

microRNAs (39):
- mmu-miR-324-3p
- mmu-miR-706
- mmu-miR-449a-5p
- mmu-miR-3102-5p
- mmu-miR-675-5p
- mmu-miR-34a-5p
- mmu-miR-709
- mmu-miR-3089-5p
- mmu-miR-466k
- mmu-miR-759
- mmu-miR-672-5p
- mmu-miR-466l-5p
- mmu-miR-339-5p
- mmu-miR-1946a
- mmu-miR-804
- mmu-miR-541-5p
- mmu-miR-139-5p
- mmu-miR-329-3p
- mmu-miR-449c-5p
- mmu-miR-466f
- mmu-miR-511-5p
- mmu-miR-362-3p
- mmu-miR-10b-5p
- mmu-miR-10a-5p
- mmu-miR-449b
- mmu-miR-34b-5p
- mmu-miR-532-5p
- mmu-miR-5135
- mmu-miR-1946b
- mmu-miR-466i-5p
- mmu-miR-298-5p
- mmu-miR-690
- mmu-miR-546
- mmu-miR-3082-5p
- mmu-miR-34c-5p
- mmu-miR-466d-5p
- mmu-miR-665-3p
- mmu-miR-1199-5p
- mmu-miR-1195
